Relations of Homo sapiens TRMT2B in MSigDB transcription factor motif sets, through Pathway Commons

TRMT2B has its expression controlled by ETS1; ETS2; ETV7; GABPA; GABPB2; MAZ.